microRNA set: rno04660 T cell receptor signaling pathway
Species: Rattus norvegicus
Database: miEAA, miRWalk Pathways mature

microRNAs (5):
- rno-miR-24-3p
- rno-miR-290
- rno-miR-375-3p
- rno-miR-384-5p
- rno-miR-499-5p
